# dynein light chain binding (GO:0045503)

Organism: Homo sapiens
Source: miEAA, GO Annotations indirect mature

microRNAs (187):
hsa-let-7d-3p, hsa-let-7e-3p, hsa-miR-106a-5p, hsa-miR-106b-5p, hsa-miR-1224-3p, hsa-miR-1234-3p, hsa-miR-1245a, hsa-miR-1247-3p, hsa-miR-1273c, hsa-miR-1273h-5p, hsa-miR-1289, hsa-miR-129-5p, hsa-miR-1301-3p, hsa-miR-1304-3p, hsa-miR-1307-3p, hsa-miR-132-3p, hsa-miR-134-3p, hsa-miR-143-3p, hsa-miR-149-3p, hsa-miR-150-5p, hsa-miR-17-3p, hsa-miR-17-5p, hsa-miR-181a-3p, hsa-miR-181a-5p, hsa-miR-1827,
hsa-miR-186-3p, hsa-miR-1910-3p, hsa-miR-192-5p, hsa-miR-204-3p, hsa-miR-2052, hsa-miR-20a-5p, hsa-miR-20b-5p, hsa-miR-2115-5p, hsa-miR-212-3p, hsa-miR-219b-3p, hsa-miR-221-3p, hsa-miR-24-3p, hsa-miR-2467-3p, hsa-miR-25-5p, hsa-miR-2681-5p, hsa-miR-26b-5p, hsa-miR-27b-5p, hsa-miR-302a-3p, hsa-miR-302b-3p, hsa-miR-302c-3p, hsa-miR-302d-3p, hsa-miR-302e, hsa-miR-302f, hsa-miR-30b-3p, hsa-miR-3129-3p,
hsa-miR-3136-3p, hsa-miR-3178, hsa-miR-3192-5p, hsa-miR-3198, hsa-miR-326, hsa-miR-330-5p, hsa-miR-331-3p, hsa-miR-335-5p, hsa-miR-3529-3p, hsa-miR-3612, hsa-miR-3613-3p, hsa-miR-3664-3p, hsa-miR-3664-5p, hsa-miR-3683, hsa-miR-3689a-3p, hsa-miR-3689b-3p, hsa-miR-3689c, hsa-miR-371a-5p, hsa-miR-371b-5p, hsa-miR-372-3p, hsa-miR-372-5p, hsa-miR-373-3p, hsa-miR-373-5p, hsa-miR-378a-5p, hsa-miR-383-3p,
hsa-miR-3924, hsa-miR-3929, hsa-miR-4284, hsa-miR-4294, hsa-miR-4305, hsa-miR-4309, hsa-miR-4314, hsa-miR-4327, hsa-miR-4433a-3p, hsa-miR-4478, hsa-miR-4486, hsa-miR-4505, hsa-miR-4508, hsa-miR-452-5p, hsa-miR-4534, hsa-miR-4537, hsa-miR-4638-5p, hsa-miR-4639-3p, hsa-miR-4646-5p, hsa-miR-4649-3p, hsa-miR-4662a-5p, hsa-miR-4676-3p, hsa-miR-4695-5p, hsa-miR-4708-5p, hsa-miR-4712-5p,
hsa-miR-4722-5p, hsa-miR-4728-5p, hsa-miR-4731-5p, hsa-miR-4768-3p, hsa-miR-4770, hsa-miR-4777-5p, hsa-miR-4789-5p, hsa-miR-485-5p, hsa-miR-496, hsa-miR-5089-5p, hsa-miR-510-3p, hsa-miR-510-5p, hsa-miR-512-3p, hsa-miR-512-5p, hsa-miR-514a-5p, hsa-miR-518a-5p, hsa-miR-518d-5p, hsa-miR-518e-5p, hsa-miR-518f-5p, hsa-miR-519a-5p, hsa-miR-519b-5p, hsa-miR-519c-5p, hsa-miR-519d-3p, hsa-miR-520a-3p, hsa-miR-520b-3p,
hsa-miR-520c-3p, hsa-miR-520c-5p, hsa-miR-520d-3p, hsa-miR-520e-3p, hsa-miR-520g-3p, hsa-miR-520h, hsa-miR-522-5p, hsa-miR-523-5p, hsa-miR-526a-5p, hsa-miR-526b-3p, hsa-miR-527, hsa-miR-541-3p, hsa-miR-556-5p, hsa-miR-5583-5p, hsa-miR-5585-5p, hsa-miR-5586-5p, hsa-miR-5589-5p, hsa-miR-5692a, hsa-miR-578, hsa-miR-5787, hsa-miR-6088, hsa-miR-615-3p, hsa-miR-616-5p, hsa-miR-619-5p, hsa-miR-640,
hsa-miR-6499-3p, hsa-miR-650, hsa-miR-6506-5p, hsa-miR-6511a-5p, hsa-miR-6513-3p, hsa-miR-6514-5p, hsa-miR-663b, hsa-miR-665, hsa-miR-6778-3p, hsa-miR-6779-5p, hsa-miR-6780a-5p, hsa-miR-6785-5p, hsa-miR-6787-3p, hsa-miR-6790-3p, hsa-miR-6794-3p, hsa-miR-6799-5p, hsa-miR-6806-5p, hsa-miR-6808-5p, hsa-miR-6821-3p, hsa-miR-6844, hsa-miR-6883-5p, hsa-miR-6884-5p, hsa-miR-6893-5p, hsa-miR-7106-5p, hsa-miR-7107-5p,
hsa-miR-7108-5p, hsa-miR-7114-5p, hsa-miR-7155-3p, hsa-miR-7160-5p, hsa-miR-770-5p, hsa-miR-7977, hsa-miR-8055, hsa-miR-8079, hsa-miR-8082, hsa-miR-892c-3p, hsa-miR-93-5p, hsa-miR-940
